Gene list: POLG
Species: Homo sapiens
Database: Enrichr library BioPlex 2017
Set type: proteins that physically interact with the named protein or belong to its complex
Resource: http://bioplex.hms.harvard.edu/

Genes (12):
- ACSM5 (acyl-CoA synthetase medium chain family member 5)
- BPNT1 (3'(2'), 5'-bisphosphate nucleotidase 1)
- GATC (glutamyl-tRNA amidotransferase subunit C)
- MGME1 (mitochondrial genome maintenance exonuclease 1)
- NDUFS7 (NADH:ubiquinone oxidoreductase core subunit S7)
- NIT1 (nitrilase 1)
- OTC (ornithine transcarbamylase)
- OXLD1 (oxidoreductase like domain containing 1)
- POLG2 (DNA polymerase gamma 2, accessory subunit)
- SDHB (succinate dehydrogenase complex iron sulfur subunit B)
- TSPYL6 (TSPY like 6)
- YBEY (ybeY metalloendoribonuclease)
